GO term: embryonic neurocranium morphogenesis
Species: Gallus gallus
Database: Gene Ontology annotations
Description: The process in which the anatomical structures of the neurocranium are generated and organized during the embryonic phase. The neurocranium is the portion of the vertebrate skull surrounding the brain.
Identifier: GO:0048702
Synonyms: embryonic braincase morphogenesis; embryonic chondrocranium morphogenesis
Parent terms: is a embryonic morphogenesis; part of embryonic cranial skeleton morphogenesis
Aspect: biological process
Evidence codes: IEA electronic annotation

Genes annotated directly (2):
- MTHFD1L (methylenetetrahydrofolate dehydrogenase (NADP+ dependent) 1 like): involved in, IEA
- HOXA1 (homeobox A1): involved in, IEA
